Compound: NEOCINCHOPHEN
Species: Homo sapiens
Database: Probes & Drugs

Targets (4):
- FFP: biochemical pActivity 4.4
- KDM4E (lysine demethylase 4E): biochemical pActivity 4.6
- MAPK1 (mitogen-activated protein kinase 1): biochemical pActivity 4.7
- TDP1 (tyrosyl-DNA phosphodiesterase 1): biochemical pActivity 4.45
